Organism: Homo sapiens
Source: miEAA, miRWalk GO mature

microRNAs (2):
- hsa-miR-26b-5p
- hsa-miR-320a-3p

microRNA set: GO0004499 n n dimethylaniline monooxygenase activity
